Relations of Homo sapiens PPWD1 in curated interaction databases, through Pathway Commons

PPWD1 interacts with ACOX1 (BioGRID) [PMID 26344197]; AR (BioGRID) [PMID 33640491]; BMI1 (IntAct/BioGRID) [PMID 34316702]; BRD4 (BioGRID) [PMID 32416067]; CBX3 (BioGRID) [PMID 34079125]; CCNF (BioGRID) [PMID 36114006]; CDC5L (BioGRID) [PMID 29395067]; CHRNA7 (BioGRID) [PMID 33961781]; CIT (BioGRID) [PMID 31586073]; CPSF6 (BioGRID) [PMID 35271311]; DDX6 (BioGRID) [PMID 26344197]; EED (BioGRID) [PMID 24457600]; FKBP5 (BioGRID) [PMID 35271311]; GRK2 (BioGRID) [PMID 26344197]; HSPA1A (BioGRID) [PMID 33961781]; HSPA1B (BioGRID) [PMID 33961781]; HSPA2 (BioGRID) [PMID 33961781]; HSPA7 (BioGRID) [PMID 33961781]; ME1 (BioGRID) [PMID 35831314]; NCBP3 (IntAct) [PMID 32960270]; NTRK1 (BioGRID) [PMID 25921289]; NUP50 (BioGRID) [PMID 34079125]; NUPR1 (BioGRID) [PMID 32780723]; PML (BioGRID) [PMID 34795231]; PRKN (BioGRID) [PMID 35256949, 35509820].
PPWD1 interacts with PRPF8 (BioGRID) [PMID 28515276]; PTBP3 (BioGRID) [PMID 26344197]; PTPRF (BioGRID) [PMID 26344197]; RBM39 (BioGRID) [PMID 35271311]; SEC13 (IntAct/BioGRID) [PMID 28514442, 33961781]; SF3A1 (BioGRID) [PMID 35271311]; SNRNP40 (BioGRID) [PMID 37689310]; SNRPA (BioGRID) [PMID 35271311]; SNRPB (BioGRID) [PMID 35271311]; SNRPC (BioGRID) [PMID 35271311]; SNRPF (BioGRID) [PMID 35271311]; SSRP1 (BioGRID) [PMID 35271311]; TOP1 (BioGRID) [PMID 35271311]; TP53 (BioGRID) [PMID 32807901]; TPMT (BioGRID) [PMID 35831314]; TRIM67 (BioGRID) [PMID 36215168]; ZMYM6 (BioGRID) [PMID 33961781]; ZNF232 (IntAct/BioGRID) [PMID 28514442, 33961781].
PPWD1 is in a complex with ACIN1 (CORUM) [PMID 12226669]; ALYREF (CORUM) [PMID 11991638, 12226669]; AQR (CORUM) [PMID 11991638, 12226669]; BCAS2 (CORUM) [PMID 12226669]; BUD13 (CORUM) [PMID 12226669]; BUD31 (CORUM) [PMID 12226669]; CACTIN (CORUM) [PMID 11991638, 12226669]; CD2BP2 (CORUM) [PMID 12226669]; CDC40 (CORUM) [PMID 11991638, 12226669]; CDC5L (CORUM) [PMID 11991638, 12226669]; CDK12 (CORUM) [PMID 12226669]; CFAP20 (CORUM) [PMID 12226669]; CIRBP (CORUM) [PMID 12226669]; CPSF6 (CORUM) [PMID 12226669]; CRNKL1 (CORUM) [PMID 11991638, 12226669]; CTNNBL1 (CORUM) [PMID 12226669]; CWC15 (CORUM) [PMID 11991638, 12226669]; CWC22 (CORUM) [PMID 11991638, 12226669]; CWC27 (CORUM) [PMID 11991638]; DDX17 (CORUM) [PMID 12226669]; DDX23 (CORUM) [PMID 11991638, 12226669]; DDX39B (CORUM) [PMID 12226669]; DDX3X (CORUM) [PMID 12226669]; DDX41 (CORUM) [PMID 11991638, 12226669]; DDX46 (CORUM) [PMID 12226669].
PPWD1 is in a complex with DDX5 (CORUM) [PMID 11991638, 12226669]; DHX15 (CORUM) [PMID 12226669]; DHX16 (CORUM) [PMID 12226669]; DHX35 (CORUM) [PMID 11991638]; DHX38 (CORUM) [PMID 11991638, 12226669]; DHX8 (CORUM) [PMID 11991638, 12226669]; DHX9 (CORUM) [PMID 12226669]; DNAJC8 (CORUM) [PMID 12226669]; EFTUD2 (CORUM) [PMID 11991638, 12226669]; EIF4A3 (CORUM) [PMID 11991638, 12226669]; ESS2 (CORUM) [PMID 11991638, 12226669]; FRG1 (CORUM) [PMID 11991638]; GPATCH1 (CORUM) [PMID 11991638]; HNRNPA1 (CORUM) [PMID 11991638]; HNRNPA2B1 (CORUM) [PMID 11991638]; HNRNPA3 (CORUM) [PMID 11991638]; HNRNPC (CORUM) [PMID 11991638]; HNRNPF (CORUM) [PMID 11991638]; HNRNPH1 (CORUM) [PMID 11991638]; HNRNPK (CORUM) [PMID 11991638]; HNRNPM (CORUM) [PMID 11991638]; HNRNPR (CORUM) [PMID 11991638]; HNRNPU (CORUM) [PMID 11991638]; HTATSF1 (CORUM) [PMID 12226669]; IGF2BP3 (CORUM) [PMID 12226669].
PPWD1 is in a complex with IK (CORUM) [PMID 12226669]; ISY1 (CORUM) [PMID 11991638, 12226669]; LSM2 (CORUM) [PMID 11991638, 12226669]; LSM3 (CORUM) [PMID 11991638, 12226669]; LSM4 (CORUM) [PMID 12226669]; LSM6 (CORUM) [PMID 12226669]; LSM7 (CORUM) [PMID 12226669]; LUC7L3 (CORUM) [PMID 12226669]; MAGOH (CORUM) [PMID 11991638, 12226669]; MFAP1 (CORUM) [PMID 12226669]; MOV10 (CORUM) [PMID 12226669]; MTREX (CORUM) [PMID 11991638, 12226669]; NCBP1 (CORUM) [PMID 12226669]; NCBP2 (CORUM) [PMID 12226669]; NUDT21 (CORUM) [PMID 12226669]; PABPC1 (CORUM) [PMID 11991638, 12226669]; PAXBP1 (CORUM) [PMID 12226669]; PLRG1 (CORUM) [PMID 11991638, 12226669]; PNN (CORUM) [PMID 11991638]; PPIE (CORUM) [PMID 11991638, 12226669]; PPIH (CORUM) [PMID 12226669]; PPIL1 (CORUM) [PMID 11991638, 12226669]; PPIL2 (CORUM) [PMID 12226669]; PPIL3 (CORUM) [PMID 11991638, 12226669]; PPM1G (CORUM) [PMID 12226669].
PPWD1 is in a complex with PRP4K (CORUM) [PMID 11991638, 12226669]; PRPF18 (CORUM) [PMID 12226669]; PRPF19 (CORUM) [PMID 11991638, 12226669]; PRPF3 (CORUM) [PMID 12226669]; PRPF31 (CORUM) [PMID 12226669]; PRPF4 (CORUM) [PMID 12226669]; PRPF40A (CORUM) [PMID 12226669]; PRPF6 (CORUM) [PMID 11991638, 12226669]; PRPF8 (CORUM) [PMID 11991638, 12226669]; PUF60 (CORUM) [PMID 12226669]; RALY (CORUM) [PMID 11991638]; RBM15 (CORUM) [PMID 12226669]; RBM17 (CORUM) [PMID 12226669]; RBM22 (CORUM) [PMID 11991638, 12226669]; RBM25 (CORUM) [PMID 12226669]; RBM39 (CORUM) [PMID 12226669]; RBM8A (CORUM) [PMID 11991638, 12226669]; RBMX (CORUM) [PMID 11991638]; RNPS1 (CORUM) [PMID 12226669]; SART1 (CORUM) [PMID 11991638, 12226669]; SF1 (CORUM) [PMID 12226669]; SF3A1 (CORUM) [PMID 11991638, 12226669]; SF3A2 (CORUM) [PMID 11991638, 12226669]; SF3A3 (CORUM) [PMID 11991638, 12226669]; SF3B1 (CORUM) [PMID 11991638, 12226669].
PPWD1 is in a complex with SF3B2 (CORUM) [PMID 11991638, 12226669]; SF3B3 (CORUM) [PMID 11991638, 12226669]; SF3B4 (CORUM) [PMID 12226669]; SF3B6 (CORUM) [PMID 12226669]; SLU7 (CORUM) [PMID 11991638, 12226669]; SMNDC1 (CORUM) [PMID 12226669]; SMU1 (CORUM) [PMID 12226669]; SNRNP200 (CORUM) [PMID 11991638, 12226669]; SNRNP27 (CORUM) [PMID 12226669]; SNRNP40 (CORUM) [PMID 11991638, 12226669]; SNRNP70 (CORUM) [PMID 12226669]; SNRPA (CORUM) [PMID 12226669]; SNRPA1 (CORUM) [PMID 11991638, 12226669]; SNRPB (CORUM) [PMID 11991638, 12226669]; SNRPB2 (CORUM) [PMID 11991638, 12226669]; SNRPC (CORUM) [PMID 12226669]; SNRPD1 (CORUM) [PMID 11991638, 12226669]; SNRPD2 (CORUM) [PMID 11991638, 12226669]; SNRPD3 (CORUM) [PMID 11991638, 12226669]; SNRPE (CORUM) [PMID 11991638, 12226669]; SNRPF (CORUM) [PMID 11991638, 12226669]; SNRPG (CORUM) [PMID 11991638, 12226669]; SNU13 (CORUM) [PMID 12226669]; SNW1 (CORUM) [PMID 11991638, 12226669]; SPEN (CORUM) [PMID 12226669].
PPWD1 is in a complex with SRRM1 (CORUM) [PMID 11991638, 12226669]; SRRM2 (CORUM) [PMID 11991638, 12226669]; SRRT (CORUM) [PMID 12226669]; SRSF1 (CORUM) [PMID 11991638, 12226669]; SRSF11 (CORUM) [PMID 12226669]; SRSF2 (CORUM) [PMID 12226669]; SRSF3 (CORUM) [PMID 12226669]; SRSF4 (CORUM) [PMID 12226669]; SRSF5 (CORUM) [PMID 12226669]; SRSF6 (CORUM) [PMID 12226669]; SRSF7 (CORUM) [PMID 12226669]; SRSF9 (CORUM) [PMID 12226669]; SYF2 (CORUM) [PMID 11991638, 12226669]; SYNCRIP (CORUM) [PMID 11991638]; TCERG1 (CORUM) [PMID 12226669]; TFIP11 (CORUM) [PMID 11991638, 12226669]; THOC1 (CORUM) [PMID 12226669]; THOC2 (CORUM) [PMID 12226669]; THOC3 (CORUM) [PMID 12226669]; THOC5 (CORUM) [PMID 12226669]; THOC6 (CORUM) [PMID 12226669]; THOC7 (CORUM) [PMID 12226669]; TRA2B (CORUM) [PMID 12226669]; TRIR (CORUM) [PMID 12226669]; TXNL4A (CORUM) [PMID 12226669].
PPWD1 is in a complex with U2AF1 (CORUM) [PMID 11991638, 12226669]; U2AF2 (CORUM) [PMID 12226669]; U2SURP (CORUM) [PMID 12226669]; USP39 (CORUM) [PMID 12226669]; VIRMA (CORUM) [PMID 12226669]; WBP11 (CORUM) [PMID 12226669]; WDR83 (CORUM) [PMID 11991638]; WTAP (CORUM) [PMID 12226669]; XAB2 (CORUM) [PMID 11991638, 12226669]; ZCCHC8 (CORUM) [PMID 11991638]; ZNF207 (CORUM) [PMID 12226669].